Organism: Mus musculus
Source: MSigDB 2026.2.Mm, Mammalian Phenotype Ontology

Members (64):
- Acp5 (acid phosphatase 5, tartrate resistant)
- Adamts10 (ADAM metallopeptidase with thrombospondin type 1 motif 10)
- Adamtsl2 (ADAMTS-like 2)
- Cant1 (calcium activated nucleotidase 1)
- Cav1 (caveolin 1, caveolae protein)
- Chad (chondroadherin)
- Cilk1 (ciliogenesis associated kinase 1)
- Col10a1 (collagen, type X, alpha 1)
- Col11a1 (collagen, type XI, alpha 1)
- Col27a1 (collagen, type XXVII, alpha 1)
- Col2a1 (collagen, type II, alpha 1)
- Comp (cartilage oligomeric matrix protein)
- Creb3l2 (cAMP responsive element binding protein 3-like 2)
- Csf1r (colony stimulating factor 1 receptor)
- Csgalnact1 (chondroitin sulfate N-acetylgalactosaminyltransferase 1)
- Evc (EvC ciliary complex subunit 1)
- Evc2 (EvC ciliary complex subunit 2)
- Ext1 (exostosin glycosyltransferase 1)
- Fgf18 (fibroblast growth factor 18)
- Fgfr2 (fibroblast growth factor receptor 2)
- Fgfr3 (fibroblast growth factor receptor 3)
- Flnb (filamin, beta)
- Fos (Fos proto-oncogene, AP-1 transcription factor subunit)
- Galns (galactosamine (N-acetyl)-6-sulfatase)
- Ggt1 (gamma-glutamyltransferase 1)
- Ghr (growth hormone receptor)
- Gpc6 (glypican 6)
- Hspg2 (perlecan (heparan sulfate proteoglycan 2))
- Igf1 (insulin-like growth factor 1)
- Ihh (Indian hedgehog)
- Irs1 (insulin receptor substrate 1)
- Kl (klotho)
- Lep (leptin)
- Ltbp3 (latent transforming growth factor beta binding protein 3)
- Matn3 (matrilin 3)
- Mgp (matrix Gla protein)
- Mmp14 (matrix metallopeptidase 14 (membrane-inserted))
- Nfix (nuclear factor I/X)
- Nppc (natriuretic peptide type C)
- Npr2 (natriuretic peptide receptor 2)
- Npr3 (natriuretic peptide receptor 3)
- Opa3 (optic atrophy 3)
- Papss2 (3'-phosphoadenosine 5'-phosphosulfate synthase 2)
- Phex (phosphate regulating endopeptidase homolog, X-linked)
- Poc1a (POC1 centriolar protein A)
- Prkar1a (protein kinase, cAMP dependent regulatory, type I, alpha)
- Pth1r (parathyroid hormone 1 receptor)
- Pthlh (parathyroid hormone-like peptide)
- Ror2 (receptor tyrosine kinase-like orphan receptor 2)
- Runx2 (runt related transcription factor 2)
- Scube2 (signal peptide, CUB domain, EGF-like 2)
- Slc10a7 (solute carrier family 10 (sodium/bile acid cotransporter family), member 7)
- Slc35a3 (solute carrier family 35 (UDP-N-acetylglucosamine (UDP-GlcNAc) transporter), member 3)
- Slc35d1 (solute carrier family 35 (UDP-glucuronic acid/UDP-N-acetylgalactosamine dual transporter), member D1)
- Slc39a13 (solute carrier family 39 (metal ion transporter), member 13)
- Smarcal1 (SNF2 related chromatin remodeling ATPase like 1)
- Socs2 (suppressor of cytokine signaling 2)
- Thra (thyroid hormone receptor alpha)
- Thrb (thyroid hormone receptor beta)
- Tle4 (transducin-like enhancer of split 4)
- Tmem263 (transmembrane protein 263)
- Tnfsf11 (tumor necrosis factor (ligand) superfamily, member 11)
- Tshr (thyroid stimulating hormone receptor)
- Twsg1 (twisted gastrulation BMP signaling modulator 1)

Gene list: MP_ABNORMAL_LONG_BONE_EPIPHYSEAL_PLATE_PROLIFERATIVE_ZONE
any anomaly of the germinal layer of the epiphyseal plate where cells are actively dividing as well as producing extracellular matrix
Exact source: MP:0003662
